Organism: Nakaseomyces glabratus CBS 138
Source: Gene Ontology annotations
Aspect: molecular function
Evidence codes: IEA electronic annotation

Genes annotated directly (1):
- CAGL0L03586g: enables, IEA

GO term: protein phosphatase activator activity
Binds to and increases the activity of a protein phosphatase.
Identifier: GO:0072542
Parent terms: is a phosphatase activator activity; is a protein phosphatase regulator activity
